Transforming growth factor beta activator LRRC32 (LRRC32)
Therapeutic Target Database, clinical trial target

Gene: LRRC32
Synonyms: Garpin; Glycoprotein A repetitions predominant; GARP; Leucine-rich repeat-containing protein 32
Function: Key regulator of transforming growth factor beta (TGFB1, TGFB2 and TGFB3) that controls TGF-beta activation by maintaining it in a latent state during storage in extracellular space. Associates specifically via disulfide bonds with the Latency-associated peptide (LAP), which is the regulatory chain of TGF-beta, and regulates integrin-dependent activation of TGF-beta. Able to outcompete LTBP1 for binding to LAP regulatory chain of TGF-beta. Controls activation of TGF-beta-1 (TGFB1) on the surface of activated regulatory T-cells (Tregs). Required for epithelial fusion during palate development by regulating activation of TGF-beta-3 (TGFB3) (By similarity).

Drugs by highest clinical status
Phase 1: DS-1055
